Organism: Mus musculus
Source: Enrichr library ENCODE TF ChIP-seq 2015
Set type: target genes near binding peaks of a transcription factor in ChIP experiments
Resource: http://genome.ucsc.edu/ENCODE/downloads.html

Genes (2000):
LOC100504703 Bcdin3d Smad7 Ptpn9 Nxpe3 Rraga Mast1 Tmem220 BC021891 Calhm2 Api5 Ca2 A830052D11Rik Cpsf1 Lrrc75a Appl1 4930429B21Rik Dennd6b Pdlim7 Nfe2 B9d1 Amigo3 4732490B19Rik Flywch2 Atp13a2
Paip2 Abhd14b Retreg2 Nmbr Tbx4 Slfn9 Prpf40b Rufy1 Bclaf3 Stmp1 Wrap53 Selenos Tekt5 Aip Xylb 1700034H15Rik Cd300c Zmat3 BC053749 Swap70 Arhgap20 Otx1 1700047G03Rik Mad2l2 Tbp
Ermp1 2810442N19Rik Ttc34 Ecm1 Mertk Tbc1d10b Vps35l Dctpp1 Gsto2 Kif20b Zfp619 Ttc5 Galnt4 Gipc2 Ctcf Camk2d Frmd6 Esyt1 Aebp2 Dek Pcdhgb7 C1ra Mnmip1 Crls1 Mipep
Fry Errfi1 Sh3bgrl2 Atg16l1 Ift38 Mir3100 Gfm2 Dnmbp Cxcr4 Lrrfip1 Smarcc2 Stac Snhg7 Hoxb4 Kptn Myo1h Zfp746 Rasl2-9 St6gal1 Atad2b Zfp128 Lipt1 Tert Dhfr Rab2b
Myh11 Spint2 Ilf2 Atox1 Zfp64 Kcnip2 Nipsnap2 Cep85l Gas2l1 Slc24a1 Ciz1 Ccdc177 Slc35e2 1700016L04Rik Brd7 Polr2h Nae1 Dnttip2 Gpc2 Pip5k1c Bri3bp Bbs10 Arhgef10 Lrrc10 C2cd4c
Zcwpw1 Lrrc59 Pofut1 Spn Dusp5 Slc39a14 Rplp0 Sbk2 Foxa3 Spty2d1 Fas Map4k1 Dbil5 Msantd1 Brk1 Skap1 Lmtk2 Nudt1 Dmbx1 Btbd17 Arhgap24 Mrpl34 Il17rc Gm16897 Sod1
Utp25 Fam222a Gstt1 Rrp12 Ephb3 Spry2 Ppard Bcl2l13 Stpg4 Slc25a26 Gm14169 Zfp113 Plekhg2 Rasd1 Snhg16 Spin1 B3GNT1 Igsf11 Tctn1 Cct6b Mmp17 AA387883 Ddx11 Rae1 Amacr
DUSP13 Ptpn13 Fdxacb1 Mien1 Calm2 Gm16551 Snhg17 Sdr39u1 Polr2d Socs1 Fam171a2 FUT10 Nudt8 Tmem109 Mfhas1 Rufy4 Ctns Sertad4b Tcf19 Nsmce1 Col6a2 Lrwd1 Col23a1 Ankrd39 Sema3f
0610005C13Rik Hebp2 4930488L21Rik Cd37 Rps23 Zfp341 Pds5b Dpp7 Nphs1os Nfatc2 Nme1 Sox8 Nqo2 Zfp827 Myrf Srd5a3 Col25a1 Ipo9 Bspry Itga11 Tefm Lmf2 Ablim3 Sap25 Crebbp
Tnfrsf11a Cuedc1 Slc36a1 Cdan1 Tstd3 Tmem106c Lsm4 Kctd19 Zc3h7b Nckap5 Sfn Rassf3 Glra1 Mir5122 Adprs 4930555B11Rik Mir219a-1 Olfm2 1700028E10Rik 4930465K10Rik Ccdc32 D330041H03Rik Pxn Anapc2 Rps17
Dleu2 Stat1 Smim1 Celf1 Grk4 Tmem191 Myo1g Slc4a8 Cdk5rap3 Lrrc8c Dock3 Aldh16a1 F730043M19Rik Dennd10 Limd1 Ndufs1 Ptgr3 Atg101 Ankrd33 Mrgbp Sh3bp5 Fbln1 Apoo Tmem232 Snapin
Rif1 Ccna1 Cpne2 Zbtb34 Nek6 Arl2 Mir132 5031425E22Rik Sema5b Vac14 Adora2b Clpb Cebpb Dync1li2 Fmc1 Cd9 Polr2j Elovl4 Rpl11 Arhgef37 Lrrc71 Tbc1d21 Sh3gl1 Pcbp1 Ripor1
Ctcfl Celsr2 Rin1 Btbd6 Aars2 Ube3d Fam228b Mus81 9930014A18Rik Trp53cor1 Cdipt Ttll13 Eif3d Vps36 Polr2c Snrpd2 Gins4 Cnbd2 Katnbl1 Rasgef1c Pik3c2b Kctd11 Adamts4 Decr2 E230016M11Rik
Sdk1 Clk1 Gm2762 Becn1 Snx19 Cdk20 Rnf135 Uchl3 Lrif1 Tor2a Tex48 Plagl2 Tap2 Zgpat Sephs1 Msrb2 Spag1 Mapt Pcdhac1 P3h4 Shld2 Prkcq Matn3 Tcf25 Cbx2
4930417O22Rik Tom1l1 Tafa3 1700037C18Rik Zfp426 Ankrd35 Tmem82 Mcph1 Nlrx1 Hif1an Nsfl1c Tspan31 Gm15417 Map3k15 Rgl2 Trib3 Hic2 Ro60 Pear1 Rffl Dpysl3 L3mbtl1 Cacul1 Polr3gl Rhog
Ppan Sec24b Nabp2 Gak St3gal5 Iqgap2 Gm11529 Aplp1 G530011O06Rik Kifc5b Rtca Tonsl Foxj2 Eif2b4 Cdc42bpg Tecpr1 Pde4dip Frs2 Mapkbp1 Ucn Grhpr Amdhd1 Smarcd1 Cfap299 Sys1
Nefh Fbxo36 Dgkz Hjurp Kif12 Sh3kbp1 Itgal Eef1akmt2 Atp5mj Stat5a S100a6 Pole3 Cd300e Fn1 Grpr 4632415L05Rik Pik3r5 Usb1 Cxcl3 Slc25a38 Icosl Cct7 Pradc1 Vti1a Ctso
Spns2 Tmem200a Pmpca Xtbd1 Ankrd6 Nhp2 Cib2 Erf Tctn3 H2-Ab1 Pigt Psmc6 Rdh10 Vsir Mrc2 Kif1b Eif3f Sh3glb2 Itga9 Zmynd15 H4c14 Cx3cl1 Zbtb8a Fmnl3 Gfm1
Dstn Rnps1 Stoml1 Gm9920 Ptp4a2 Polr3e Ppm1f Grap Atp1b3 Cd55 Hdac10 Nckipsd Erfe Ubqln4 Slc22a23 Ddias Coro1c Crbn Commd7 Ccdc83 Rai1 Tubgcp6 Pyroxd1 Slfn2 Pou2f1
Dph3 Eif3g Stap2 4933430I17Rik AW046200 Zfp462 Grid2ip Gm5475 Edar Upf3a Saal1 Rasl11a Pigo Gm3336 Spata6l Slc4a1ap Irak2 Atf7ip Gm16062 R3hcc1 Hydin Ppp2cb Spsb4 Gm17762 Alpl
Ppfia3 Cdkl2 Sdc1 Zfp638 Phf5a Slitrk5 Tesmin Ocrl Cmtm3 Mavs Pxylp1 Gyg1 Slc7a1 Map3k6 Oxnad1 Rasip1 Gm11762 Fbxl22 Stag1 Nop10 Zfta Slc60a1 Ccbe1 1700030A11Rik Hoxa10
Acer2 Nfatc4 Ect2l Firre Mrpl23 Mir762 Efhd1 Erlin2 Pafah2 Ddost Bbln Faf2 Ccdc191 Zfp52 Pgap6 Clu Ncaph2 Eif4ebp1 Barx1 Tcam1 Smim12 Kcnj11 Tomm22 Klhl11 Gpr156
4933412E12Rik Atp5mc2 Rbakdn Ino80dos Otud3 Med11 Ifit2 Ankrd13d Spns1 Gsx2 Ttc19 Pcsk7 Grk5 Adarb2 Dcaf6 Prr7 C5ar1 Col27a1 Flcn Hoxc10 Gm13286 Ror1 Snai1 Lpgat1 Wif1
Bms1 Ppm1h Rtn1 Trrap Dapk2 Auh Chn1 Gdnf Plxna1 Chga Igsf9b Taf15 Rusc2 Prpsap1 Midn Med18 Cntnap1 Cdc73 Ap5s1 Trim69 2310001H17Rik Mrpl4 Fam241b Bnip1 Chd9
Pcdhgc5 Hectd1 Mtus2 Irs1 Ints5 Adrm1 Camta2 Hoxd3os1 D030056L22Rik 1700020M21Rik Nrip1 Clptm1 Miso1 Fbp1 Ext2 Creg2 Mrps2 Uqcrc1 Coxfa4l3 Trpc4ap Jup Avl9 Snx33 C030037D09Rik Sat1
Spata3 Krtcap2 Ift52 4930453N24Rik Tcf7 C1qa Ephb1 Bbs12 Col4a5 Rwdd3 Mthfd2l Atp8b5 Lrrc4 Ifngr2 Pink1 Ica1 Coro2b Castor2 Sufu Barx2 Ptafr Slc9a4 F11r Kbtbd13 Rps7
Gm20125 Mgll Akap9 Kdelr1 Gemin4 Rpl10a Gabarapl1 Adra1b Gdf7 Cnp Ap1s1 Scap Mapk4 Gm12669 Tmem134 Map3k7 A930001C03Rik P4ha1 App Peg13 Mapk1ip1l Trmt10c Fam171a1 Zfp275 S1pr1
Fstl1 1700110K17Rik Ttc27 Gcn1 Ndrg4 Slc52a3 Mob3b Apoo-ps Tyro3 Apc Rab32 Denr Ppm1g Ovca2 Nol9 Gnai1 Ndc1 Nemp2 Adck5 Atp6v1d Cep164 Pole4 Atp5me Gcfc2 Dis3l2
Ptpre Entrep3 Spdyaos Elob Klk8 Dhrs13 Diras1 Pex7 Nck2 Mtnr1a Rfc3 Ociad2 Lims2 Itga4 Il10rb Pipox Rbm15b Epha1 Tgfb1 Tbc1d13 Tbc1d4 S1pr5 Papss2 Tyw3 Usp2
Ttll6 Alyref2 Zc3h3 Art5 Pex1 Ephx3 Jrk Plec Rnf144a Zfp809 Usp27x Ptprv Map3k5 BC003331 Eif2s1 Ppfibp2 Gli2 Meaf6 Atg10 Pomgnt1 Naa16 Pknox2 Dennd11 5530601H04Rik Ak2
Bptf Foxo1 Peak1 Ube2ql1 Myo15a Igfbp7 Tmem147 Adamtsl4 Gm11541 Pop5 Alox12 Atmin Tmeff2 Rapgef3 1700028I16Rik Lrpap1 Pisd-ps3 Stx18 Gm5126 Boll Ndufaf6 Atxn3 Sorcs2 Gnai3 Itgb1
Mapre2 Flt3l Vax2 D330050G23Rik Tal2 Limch1 Snx1 Pagr1a Oxr1 Med4 Rab10os Cenps Amz2 Drd1 Hnrnpdl Glrx3 Lipg Zfp704 Entr1 Cog2 Hmg20b Inpp5j Scai Rcc2 4933427E11Rik
Nsun5 Ulk3 Psmc3ip Tafa4 Zfp354c Sgsm1 Vps18 Arfgap2 Scn8a Stxbp4 Glipr2 Prkab1 Zfp768 Phyhd1 Nherf2 Lin7c Tirap Vamp5 Lrrn4cl Gulp1 Sema4c Rgl3 Syngr1 Ints1 Cd70
Sco2 Pwp2 Tpd52l1 Tinf2 Rfx4 Vsig10 Prss48 Gramd2b Kifc1 Ints14 Scara5 Cacybp Rhot1 Rom1 Atp6v0d1 Gm12522 Sds Ccna2 Eml3 Supt7l Phf19 Adamtsl5 Clmb Ino80d Arpc1b
Spi1 9330175M20Rik Dagla Dera Rnasel Fuz Dnaja4 Mrpl39 Ndufb7 Trmu Man2b2 Dvl1 Zfp677 Lrrc3 Sh3glb1 Hoxc5 D5Ertd605e Them6 Lgalsl Cideb Snx22 Nsmf Pmp22 Ndufs7 Gm15471
Ggta1 1700010I14Rik 1810034E14Rik Rnf225 Meis3 Rrp1 Setd2 Xrcc5 Asap3 Uchl5 Eid2b Thumpd2 Abcc5 Glrx2 Gm17801 Kansl1l Tmod4 Mix23 Tmem67 Tlr3 Elovl2 Bdh2 Prss41 Mmp14 4930593A02Rik
Dtwd2 Tppp3 Ddx18 Cfap68 Gm10548 Gtf3c3 Ebi3 Stx3 Fbxo47 Ep400 Fitm2 Ftsj3 Larp1b Slc39a13 AA619741 Osr1 Rasl11b Zfp266 Rgs12 Foxd1 Icam4 Dph7 Rbm45 Cdk17 Gm2109
Gstp1 Celf5 Scrn2 Gys1 0610038B21Rik Slc1a2 Zfp786 Lrrc17 Ttll8 Col11a2 Layn Spag6 Tent5b Meltf Alg5 Pbx1 Wipi1 Prmt2ip Mtus1 Hnrnpd Gca 2410124H12Rik Sh3pxd2a Ppcdc Rbfa
Camk1d Radil Prss57 Oma1 Ascl4 Tchp Tmem175 Spef2 Coil Cacnb1 Echdc1 Isg20l2 Slc60a2-ps2 1700101I11Rik Cbl Fam98b N4bp2l2 Ppp2r2a Snf8 Bscl2 BC037704 Snx7 Atp6v1g2 A430093F15Rik Ghr
Tulp2 Slc41a3 Ndufs2 Nkiras2 E230025N22Rik Nkain1 Ngdn Hmcn1 Steap1 Ercc1 Ttc33 4933405L10Rik Samd8 Mrm2 BC030867 Nr1d1 Shc2 Prkag3 Cebpa F3 Rufy2 Fermt3 Zfc3h1 Ptcd1 Ncbp3
1700069L16Rik Inpp5e Arl15 A730043L09Rik Ints15 Prr12 Tbc1d22a Atp7a Arhgap22 Nomo1 Diaph1 Plekhm2 Shox2 Polr1f Snora61 Pcdhb8 Mdm2 Atxn1l Epdr1 Endov Slc48a1 Rab12 Mycbpap Pstk Rab3ip
Sfta2 Necap1 Rfc2 Rsf1 1700003E16Rik Esf1 Cd40 Ltc4s Cetn4 Agfg1 Tmem221 Tomm34 Arhgef28 Clcn4 Shc4 Mir5132 Mir874 Gtsf1l Comtd1 Slc25a37 Tamm41 Ldlrap1 Dennd2d Tmem170 Dnajb9
Scand1 Sgpl1 1700108J01Rik Sik1 Tnfaip8l2 Rars1 Ptcra Hnrnpul1 Elf4 Polr3a Sik3 Lmo7 Tmem150a Ap5b1 Vps11 1700025N23Rik Rab43 Dnase1l3 Cbln1os Snx11 Adcy7 Sulf2 Elovl7 Tmem208 Trex1
Rnd3 Med20 Dtl Tspan17 Hcn1 Frg1 Wdr54 Letmd1 Lrrc36 Secisbp2 1700072B07Rik Ndufaf3 Npff Slc25a45 Zfp512b Kctd6 Ddx24 Limk2 Dph1 Rpl36 Noc3l Trio Cep85 Nfkbia Nxph3
Pomk Cfap276 1700012B09Rik Fitm1 Mapk3 Tnrc18 Msl3l2 Ints7 Foxd2os Sphkap 2010204K13Rik Igtp Gtf2ird1 St6galnac6 Ankrd46 Rps14 Pcdhgb6 Cdk14 Ssbp1 Thap2 Cdk5 Pgf Ube2q1 Nol11 Kdm3b
BC051628 Wdr18 Ssh1 Cerox1 Spats1 Srf Elapor1 Rtbdn Aldoart2 Fgf2 Rrp15 Srp9 Tbx3os2 Tpr Abhd5 Cyth3 Grina Dip2b Mir1907 Nkx6-1 Adsl Ehd2 Snx18 Tmem138 Ppp1r9a
Fntb Nsmce4a STXBP3A Cyp4f13 Hrh1 Pthlh Pcdhga9 Fzd4 Cops4 Ints10 Cfap46 Nova1 Osm Ppm1a Yipf6 Mmel1 B3glct Aox3 Hcst Mir449c Mark4 Lrfn4 Supt6 Cyp27a1 Diras2
Fpgs Adk Cpne7 Tagln2 Rpl18a Tns3 Slc25a34 Mtres1 Trnau1ap Zc3h12b Cldn1 Gcgr Rcbtb1 Snord42b Atcay Rbm19 Padi2 Jmjd1c Egln2 Got2 Arpp19 Trip4 E330013P04Rik Notum Insr
Gaa Rpl29 Rnase4 Csgalnact1 Nav1 C230035I16Rik Mnd1 Chmp1a Pals2 Smtn Pcdhga5 Tnfsf14 Tox4 Chaf1b C1rb Lrg1 Spg11 Mapk14 Pop7 Gpatch4 Abca14 Capn5 Slc7a8 Catip Gosr1
Dok1 Zswim7 Bivm Cyb561a3 Slc16a9 2310015A10Rik Clpp Ddn Lin54 Zfp771 Piezo1 Csnk2a2 Jph4 Pts Ppp1r14a Dusp23 Tab1 Sgk2 Det1 Clec2d Tfeb Cflar Cerk Pcp4 Ndufa6
Prr18 Avpr1a Synm AW495222 Fam3c Cln5 Phrf1 Slc7a7 Spink2 Nrg2 Cuedc2 Myb Gmfg Gm13031 Slc30a5 Neu1 Nle1 Rad51d Cux1 Zfp467 Itih4 B4galnt1 Atg13 Wdr81 Dmtn
Nr2c1 Rubcnl Serpinc1 Afg2a Epb41l4aos Pdrg1 Mllt11 Haspin Acot11 Cox11 A330041J22Rik Rnf8 Kdm1a B4galt6 Arhgap39 Ildr2 Gnpda2 Pmpcb Zhx2 Antxr1 Zeb1os1 Rrp9 Def6 Tmem242 Prmt3
Adprhl1 Cgn Lrrn3 Plaa Cfap43 Pnisr Rps24 Nop14 Vps53 Nckap1 Slc39a8 Sebox Stxbp5 Pak6 Pdzrn3 Kcnh1 Fam187b Pold1 Snrpe Mrm1 Eogt Cemip Spock1 Erich2 Adap1
Ppt2 Rnf214 Elovl1 Tmem260 Tmem143 Npepl1 Ly6k Ccdc62 Pgam5 Aire Pde5a Tcaf2 Tug1 Ccdc126 Thra Dhrs4 Nob1 Mgat5b Rnf181 Dgcr2 1300002E11Rik Rbms1 Ahrr H2-T24 Bicdl2
Hsp90ab1 Dpp8 1810009A15Rik 1700045H11Rik Meox1 Kcnk13 Kctd18 Aurkaip1 Kdelr3 Fance Scnn1g Gclm Mctp1 Mmgt2 Csrp2 P2rx2 Ddhd2 Rab29 Irx1 Apbb2 Gpr160 Ndufab1 Zbtb39 Med23 Cdkn2b
Bambi Nxn Nudt5 Khnyn Tmem273 Ap4e1 Rpf1 Rflnb Wwox Calb2 Lhx3 Slc35e4 Fkbp9 Zfp385a Sat2 Atxn7l1 Nadk Fbxo34 Csnk1g1 Pcbp2 Hoxb5 Nol7 Trip12 Tbc1d9b Coro2a
Gtf2h2 1700051A21Rik Rpl36a Zfp280b Ppa2 Necab2 Fchsd2 Kxd1 Snx17 Slc35f1 Fndc8 Dcdc2b Elapor2 Eef1b2 Lacc1 Aamdc Bod1l Mul1 Dgcr6 Trappc3 Itga8 5830432E09Rik Snora44 Mir3086 Rnf185
Tgm2 Cep72 Map7 Arpc3 Mefv Thap11 Rbm17 Tnfaip3 Arfrp1 Twsg1 Clic1 Galnt7 Pdcl3 Ndufc1 Eeig2 Galr1 Gfod2 Zfp593 Cep120 Prrg4 Rspo3 Foxd2 4930413G21Rik Zfp870 Serpinb9
Rere Dnm1 Mrpl33 Plpp6 Snrpd1 Hsd3b7 Kitl Sik2 C1qbp Bcl7c Hscb Rexo1 Spmap1 Slc67a1 Cs Pxdc1 Slc61a1 Prpf18 Ccer2 Wnt11 Gstm1 Coro1a 9530082P21Rik Aldh5a1 Commd8
Hddc3 LTO1 Zpbp Slc25a22 Dll4 Gpr35 Cpe Myl6 Tmem217 Ctsh Tjp2 Naprt Rbm48 Mpnd C1ql3 Lhfpl7 B3gnt3 Parp3 Gnptab Rprm Selenon A730008H23Rik 4930412C18Rik Cryz Cbs
Trappc5 Spata22 Appl2 Tbx18 Map2 Dnajc22 Sack1e Bag4 Def8 Abcd4 Abca2 Slx1b Mmd2 Ptger1 Cmtm8 Gtpbp4 Rapgef1 Wbscr25 Ythdf2 Nr4a1 Fbxw7 Utp3 Ripply3 Fuca1 Spata18
Ang Slc9a8 Exosc8 Mir187 Ubl5 Nek3 Polm Bcl9l Mrpl38 Armc5 Triap1 Pacsin1 Ahcyl1 Sp6 Ctxn1 Ap1ar Stk35 Nkx2-2os Odad2 Slc19a1 Cdc42se1 Mir718 Scaf11 Fam219aos Bend6
Bmpr2 Homer3 Tbc1d22b Mtmr6 Rgl1 Irak1 Foxb2 Usp47 Tbx10 Pafah1b3 Slc35b2 Prss32 Dtx4 Ptpn7 Supt3 Cert1 Cenatac Btc 4931440P22Rik Cox14 Wfdc10 Ust Fhip2b Pcdhgb8 Btf3
Vps37d Plut Phf11d Nnt Spmip6 Peli3 Wrn Phldb1 Gna14 Rint1 Ccdc122 Gm11627 Cnep1r1 Sgce Ccdc110 4833439L19Rik Nicol1 Rras Copa Psrc1 Pigc Kcnk5 Cercam Vamp4 Smap2
Med13 Npnt Nectin2 Lpar3 Abhd11os Tlr2 Muc5b Pcsk1 Utp6 Frs3 Vps4a Lrig2 Zfp369 Marveld3 1700007F19Rik Cds2 Azi2 Fam124a Ccdc124 Atxn2l Klhdc3 Klhl24 Chmp1b2 Arl8b Plxnb3
Zcchc4 Sorl1 Or55b4 Suds3 Cnksr1 Fam78a 6030468B19Rik Alkbh6 Ctsc Gigyf1 Ppp1ca Fbxl9 Mettl5 Nkx2-4 Cnnm3 Mcam Mgat4b Hoxc9 Sdhc Zbtb45 Hs3st3a1 Lyrm9 Smarca2 Gatd1 Mdp1
Lmo1 Prag1 Scmh1 Npc1 Mon1a Dusp1 Slc36a3 Plcb3 Cnnm4 Chek2 Bcl2l1 Vps45 Ciao3 Pop4 Phaf1 Peg10 Insc Smpd4 Cdc123 Adora2a Mir1199 Ddx47 Ing5 Rpl5 Wdr70
Plekho2 Plpp5 Lrrc74b Itpr3 Ca13 Ptpn5 Nxph4 Necap2 Aldh7a1 Aqp9 Smim8 Dnlz Mapk12 Fbxo42 Nfkb2 Psg16 Slc2a1 Mlst8 Nme6 Zfp503 Ydjc Ssh3 Arhgef4 Rnf14 Large1
Zfp286 Flrt3 Fam162a Igf2bp3 Cadps2 Cimip5 Fam3a B230208H11Rik Phyh Lmod2 Stag2 Crip1 Cstf2t Rab42 Acss2 Calm1 Rpp21 Ikbkg Ptpru Rps6ka5 Rabggta Ugp2 Kcng2 Stx1a Rnf150
Mpz Rcc1 Gpr3 Mrpl17 Ndufaf5 Disp3 Prr14 Defb36 Pcnt Hvcn1 Mrpl12 Edaradd Wnt1 Camk2n2 Rbbp6 Nkd1 Slc7a4 Wdr90 Pmaip1 Scaf8 Cep83 Champ1 Dhx34 4833412C05Rik Pgghg
Rps15 Tbc1d7 Megf10 Capn2 Ndufaf1 Fads1 Ppih Dhx8 Nkd2 Zbtb41 Nrip3 Rhou Bola2 Dennd3 Gm10787 5830416I19Rik Fxyd7 Rogdi Slc25a35 Ppp1r7 Pdgfrl Zfp7 Nifk 9430083A17Rik Psmc4
Nus1 Ddx41 Hells Trpm5 Pfn4 Mir200b Tcf15 Mir1956 Ago1 Trp73 Zfp830 Fndc3b Gm5069 Rnaseh2c Mtss2 Lonp2 Dnmt3b Pxt1 Runx2 Ddx20 Mir1963 Ubac1 Rtn4r AV051173 Zkscan4
Slc25a24 Smim11 Nceh1 Ndufaf4 Phc1 Gm14379 Otop2 Cfap418 Itgb2 Il23a Nup210 Cgref1 Mb21d2 Slc37a1 Zfp319 Kcnh4 Palm Tesk1 2610008E11Rik Polr1d Polk Mex3a Ehd3 Ruvbl2 C1rl
Rtn4 Alkbh2 Pth1r Ppif Ggct Rsph6a Itpa Ajm1 Bak1 Rsad1 Rims2 Fxr2 Jmjd7 Pcdhga10 Ass1 Csf2 Tsfm Spmap2l Spata33 Nfatc1 Prrc2c Fos Ube2i Gucy2e C330018D20Rik
Ikzf3 Ess2 Flnb Kmt5c Rgs9 Gm15408 Cxadr Fam133b Vta1 4930515B02Rik Wdr41 Psmd6 Kif5a Apol7d Pcdhga12 Doc2a Soat2 Hs1bp3 Hcar1 Gorasp2 Vmn2r29 Bbs1 Kcnj6 Mapk11 Tnni3
2310001K24Rik Mapk9 Tmem44 Aspm Tesc G6pc3 Dnttip1 Myo1d Ndufv1 Lhx1 Bysl Mc1r Gnl3l Ccdc142 Rps20 Ssna1 BB557941 Slc13a5 Ltbr Mc5r Mrps33 Tmem63c Itga10 Cenpb Tnfrsf21
Drc2 Mab21l4 Pisd-ps1 B230217C12Rik Sdad1 Taok2 Ppp1r37 Itpr2 Rasal1 Wdr38 Cwf19l2 Osgin1 Lrrc7 Slc9a1 Rpl27 Rhof Snai2 2410004B18Rik Mif4gd Cd151 Sox1ot Tram1 Bpnt1 Ankrd44 Zfp398
Ifih1 Nt5c Rnf215 Il15 Ldaf1 Ttyh1 Zfp945 Neil2 Cyb561d1 Tnfsf9 Sec14l2 Pigw Foxq1 Ager Ina Rhoc Rnf34 Slc72a1 A630072M18Rik Chd1l Dbnl Gpr37l1 Ddx46 Kdm6b Nbn
Nhlrc1 B3galnt1 Spart Nsa2 Itpkb Tmem14a Gm18409 Cdc42ep5 Aqr Stk4 Slc12a2 Plekha3 Madcam1 Lsm11 Msh3 Kif17 Tex261 Get1 Prrc2b Bambi-ps1 Timm22 Prdm14 Nectin1 Zzz3 Prdx1
Parl Esco1 Smim13 Tmx2 Selenom Irf9 Serpinb6b Gramd1b Bacc1 Pm20d1 Rock1 Rbpjl Sf3b2 Pcdhgc4 Nudt17 Mir148b Gatc Cdc5l Pdzd9 Rbm39 Zfp652 4930525G20Rik Cdkn2a Ncstn Rab13

Gene list: CTCF bone marrow macrophage mm9
